bis(5'-adenosyl)-triphosphatase activity
Xenopus laevis, Gene Ontology annotations

Catalysis of the reaction: P(1),P(3)-bis(5'-adenosyl) triphosphate + H2O = ADP + AMP + 2 H+.

Identifier: GO:0047710
Parent terms: is a pyrophosphatase activity
Aspect: molecular function
Evidence codes: IEA electronic annotation

Genes annotated directly (3):
- enpp4.L (ectonucleotide pyrophosphatase/phosphodiesterase 4 L homeolog): enables, IEA
- fhit.L (fragile histidine triad L homeolog): enables, IEA
- fhit.S (fragile histidine triad S homeolog): enables, IEA
